Organism: Drosophila melanogaster
Source: Gene Ontology annotations
Aspect: molecular function
Evidence codes: IBA biological aspect of ancestor; IEA electronic annotation

Genes annotated directly: enables, IEA; IBA (6):
- CG17109 (uncharacterized protein)
- CG17110 (uncharacterized protein)
- CG6465 (uncharacterized protein)
- CG6726 (uncharacterized protein)
- CG6733 (uncharacterized protein)
- CG6738 (uncharacterized protein)

GO term: aminoacylase activity
Catalysis of the reaction: an N-acyl-L-amino acid + H2O = a carboxylate + an L-amino acid.
Identifier: GO:0004046
Parent terms: is a hydrolase activity, acting on carbon-nitrogen (but not peptide) bonds, in linear amides
